# NAD transmembrane transport

Organism: Arabidopsis thaliana
Source: Gene Ontology annotations
Aspect: biological process
Evidence codes: IBA biological aspect of ancestor

The process in which a nicotinamide adenine dinucleotide is transported across a membrane; transport may be of either the oxidized form, NAD, or the reduced form, NADH.

Genes annotated directly (2):
- NDT1 (NAD+ transporter 1): involved in, IBA
- NDT2 (NAD+ transporter 2): involved in, IBA

Identifier: GO:0035352
Synonyms: NAD membrane transport
Parent terms: is a NAD transport; is a purine-containing compound transmembrane transport; is a nucleotide transmembrane transport
